# temtamy preaxial brachydactyly syndrome

Organism: Rattus norvegicus
Source: Alliance of Genome Resources disease annotations
Evidence codes: IEA electronic annotation

A syndrome that is characterized by brachydactyly, hyperphalangism of digits, facial dysmorphism, dental anomalies, sensorineural hearing loss, delayed motor and mental development, and growth retardation and has material basis in homozygous mutation in the CHSY1 gene.

Associated genes (1):
- Chsy1 (chondroitin sulfate synthase 1): implicated via orthology, IEA based on CHSY1 (Hsa)

Identifier: DOID:0050814
Synonyms: CHSY1-RELATED CONDITION; Preaxial brachydactyly syndrome, Temtamy type; TPBS
Parent terms: is a brachydactyly; is a autosomal recessive disease; is a intellectual disability; is a syndrome; is a Mouth Abnormalities; is a Deafness; is a Tooth Abnormalities
